Organism: Homo sapiens
Source: Harmonizome dataset GO Biological Process Annotations 2015
Set type: biological process

Genes (25):
ATM AURKA AURKB AURKC BAZ1B CCNB1 CDK1 CDK2 CHEK1 DCAF1 HASPIN HIPK4 HMGA2 JAK2 MAP3K12 NEK11 PIM3 PKN1 PRKAA1 PRKAA2 PRKCA PRKCB RPS6KA4 RPS6KA5 VRK1

Set: histone phosphorylation
The modification of histones by addition of phosphate groups. (Gene Ontology, GO_0016572)
Link: http://amigo.geneontology.org/amigo/term/GO:0016572
